# mmu-miR-19b-3p (part 2 of 3)

Organism: Mus musculus
Source: DIANA-TarBase v9

Targets supported by HITS-CLIP, continued:
Ikzf2, Ikzf4, Ikzf5, Il10ra, Il10rb, Il12rb1, Il12rb2, Il13ra1, Il15ra, Il17ra, Il17rd, Il18rap, Il1r1, Il1rap, Il20rb, Il21, Il21r, Il24, Il2ra, Il2rb, Il2rg, Il4, Il4ra, Il5ra, Il6ra,
Il6st, Il7r, Ildr2, Ilf3, Ilk, Ilkap, Ilrun, Immt, Imp4, Impa2, Impact, Impdh1, Inafm2, Inava, Incenp, Ing1, Ing3, Ing4, Ing5, Inhba, Inhbb, Inhca, Inmt, Ino80, Ino80d,
Inpp4a, Inpp4b, Inpp5a, Inpp5b, Inpp5f, Insig1, Insig2, Insm1, Insr, Ints10, Ints12, Ints2, Ints3, Ints4, Ints5, Ints6, Ints6l, Ints7, Ints9, Ip6k1, Ip6k2, Ip6k3, Ipcef1, Ipmk, Ipo11,
Ipo13, Ipo4, Ipo5, Ipo7, Ipo8, Ipo9, Ippk, Iqcc, Iqgap1, Iqgap2, Iqgap3, Iqsec1, Irag2, Irak2, Irak4, Ireb2, Irf1, Irf2, Irf2bp2, Irf2bpl, Irf3, Irf4, Irf6, Irf8, Irgm1,
Irgm2, Irs1, Irs2, Isca1, Iscu, Isg20l2, Islr, Isy1, Itch, Itfg1, Itga2, Itga3, Itga4, Itga5, Itga6, Itga7, Itgal, Itgav, Itgb1, Itgb2, Itgb3, Itgb6, Itgb8, Itih1, Itih2,
Itih3, Itih4, Itk, Itm2a, Itm2b, Itm2c, Itpk1, Itpka, Itpr1, Itpr3, Itprid2, Itpripl2, Itsn1, Itsn2, Ivns1abp, Iws1, Jade1, Jade2, Jade3, Jak1, Jak2, Jak3, Jakmip1, Jam2, Jarid2,
Jazf1, Jcad, Jdp2, Jkamp, Jmjd6, Jmjd8, Jmy, Josd1, Jph1, Jph3, Jtb, Jun, Jund, Kalrn, Kank2, Kansl1, Kansl1l, Kansl3, Kantr, Kars1, Kat14, Kat2b, Kat5, Kat6a, Kat7,
Katnbl1, Katnip, Kbtbd11, Kbtbd2, Kbtbd4, Kbtbd6, Kbtbd8, Kcmf1, Kcna1, Kcnb1, Kcnc1, Kcnc3, Kcnh5, Kcnh7, Kcnj10, Kcnj2, Kcnj3, Kcnk10, Kcnk5, Kcnk9, Kcnn2, Kcnn3, Kcnq1, Kcns3, Kctd10,
Kctd12, Kctd12b, Kctd18, Kctd20, Kctd3, Kctd5, Kctd7, Kdelr1, Kdelr2, Kdelr3, Kdm1a, Kdm2b, Kdm3a, Kdm3b, Kdm4a, Kdm5a, Kdm5b, Kdm5c, Kdm5d, Kdm6a, Kdm6b, Kdm7a, Kdr, Kdsr, Keg1,
Kics2, Kidins220, Kif11, Kif13b, Kif14, Kif15, Kif16b, Kif18a, Kif1b, Kif20a, Kif20b, Kif21a, Kif21b, Kif23, Kif26b, Kif2a, Kif2c, Kif3b, Kif4, Kif5a, Kif5b, Kif5c, Kifap3, Kifbp, Kifc3,
Klc1, Klf10, Klf11, Klf12, Klf13, Klf15, Klf2, Klf3, Klf4, Klf5, Klf6, Klf7, Klf9, Klhdc10, Klhdc2, Klhdc3, Klhdc8a, Klhl13, Klhl15, Klhl18, Klhl2, Klhl20, Klhl21, Klhl22, Klhl23,
Klhl24, Klhl25, Klhl26, Klhl28, Klhl31, Klhl41, Klhl42, Klhl5, Klhl6, Klhl8, Klhl9, Klkb1, Klrc1, Kmt2a, Kmt2b, Kmt2d, Kmt2e, Kmt5a, Kmt5b, Kmt5c, Kng1, Knl1, Knop1, Kntc1, Kpna1,
Kpna3, Kpna4, Kpna6, Kpnb1, Kras, Kremen1, Krit1, Krr1, Krt5, Krtcap2, Ksr1, Kti12, Ktn1, Kyat1, Kynu, L2hgdh, L3mbtl3, Lactb2, Lama5, Lamb1, Lamc1, Lamc2, Lamp1, Lamp2, Lamtor3,
Lamtor5, Lancl2, Lancl3, Lap3, Laptm4a, Larp1, Larp1b, Larp4, Larp4b, Lars1, Lars2, Lasp1, Lats1, Lbh, Lbr, Lck, Lclat1, Lcn2, Lcor, Lcorl, Lcp1, Lcp2, Ldah, Ldb1, Ldha,
Ldhb, Ldlr, Ldlrad4, Ldlrap1, Lef1, Lemd3, Leng8, Leo1, Lepr, Leprot, Leprotl1, Letmd1, Lfng, Lgals3, Lgals3bp, Lgals7, Lgals8, Lgals9, Lgalsl, Lgr4, Lhfpl2, Lif, Lifr, Limd1, Limd2,
Limk2, Lims1, Lin54, Lin7c, Lin9, Lingo1, Lingo3, Lins1, Lipa, Lipg, Litaf, Lix1l, Llgl1, Llgl2, Llph, Lman1, Lman2, Lmbr1l, Lmbrd1, Lmbrd2, Lmln, Lmnb1, Lmo4, Lmo7, Lmod2,
Lmtk2, Lnpep, Lnx2, Lonp1, Lonp2, Lonrf1, Loxl2, Lpar4, Lpar5, Lpar6, Lpcat1, Lpcat3, Lpgat1, Lpin1, Lpin2, Lpl, Lpp, Lpxn, Lratd2, Lrba, Lrch1, Lrch2, Lrch3, Lrch4, Lrfn4,
Lrg1, Lrif1, Lrig1, Lrig2, Lrig3, Lrp1, Lrp11, Lrp12, Lrp4, Lrp6, Lrp8, Lrpap1, Lrpprc, Lrrc1, Lrrc32, Lrrc40, Lrrc41, Lrrc47, Lrrc57, Lrrc58, Lrrc7, Lrrc8a, Lrrc8c, Lrrc8d, Lrrfip1,
Lrrk1, Lrrn2, Lrrtm2, Lsg1, Lsm11, Lsm14a, Lsm14b, Lsm8, Lta, Lta4h, Ltb, Ltbp1, Ltbr, Ltn1, Luc7l3, Lurap1l, Luzp1, Lvrn, Ly75, Ly9, Lyar, Lypd6, Lypla1, Lyrm2, Lyrm4,
Lysmd4, Lyst, Lyz2, Lztfl1, Lztr1, Lzts3, M6pr, Macf1, Macir, Maco1, Macroh2a1, Mad2l1, Madd, Maea, Maf, Mafb, Maff, Mafg, Magi1, Magi3, Magt1, Maip1, Mak16, Malsu1, Malt1,
Mamdc2, Maml1, Maml2, Maml3, Man1a, Man1a2, Man1c1, Man2a1, Manba, Manea, Map1a, Map1b, Map2, Map2k3, Map2k4, Map3k1, Map3k11, Map3k12, Map3k14, Map3k2, Map3k20, Map3k3, Map3k5, Map3k7, Map3k8,
Map4, Map4k3, Map4k4, Map4k5, Map7, Map9, Mapk1, Mapk14, Mapk1ip1l, Mapk6, Mapk7, Mapk8, Mapk9, Mapkapk2, Mapkbp1, Mapre1, Mapre2, Mapre3, Mapt, Marchf2, Marchf3, Marchf6, Marchf7, Marchf8, Marcks,
Marf1, Mark2, Mark3, Mars1, Marveld1, Masp1, Masp2, Mast2, Mast3, Mast4, Mastl, Mat1a, Mat2a, Mat2b, Matn2, Matr3, Mau2, Max, Maz, Mb, Mbd1, Mbd5, Mbd6, Mbip, Mbl1,
Mblac2, Mbnl1, Mbnl2, Mbnl3, Mboat1, Mboat2, Mbp, Mbtd1, Mbtps1, Mbtps2, Mcc, Mcl1, Mcm2, Mcm3, Mcm3ap, Mcm4, Mcm5, Mcm6, Mcm8, Mcmbp, Mcrip2, Mctp2, Mcts1, Mdc1, Mdfic,
Mdh1, Mdh2, Mdm2, Mdm4, Mdn1, Me1, Me2, Meak7, Mecom, Mecp2, Med1, Med12, Med12l, Med13, Med13l, Med14, Med15, Med17, Med19, Med20, Med21, Med23, Med26, Med28, Med31,
Med4, Med6, Medag, Mef2a, Mef2c, Mef2d, Megf10, Megf9, Meis1, Meis2, Melk, Memo1, Men1, Mepce, Mesd, Mest, Met, Metap1, Metap2, Mettl16, Mettl25b, Mettl26, Mettl27, Mettl28, Mettl3,
Mettl5, Mettl6, Mettl9, Mex3a, Mex3b, Mex3c, Mex3d, Mfap3l, Mfap5, Mff, Mfhas1, Mfn1, Mfn2, Mfsd11, Mfsd12, Mfsd2a, Mfsd6, Mga, Mgam, Mgat1, Mgat3, Mgat4a, Mgat4b, Mgat5, Mgrn1,
Mia2, Mia3, Mib1, Mical2, Mical3, Micall1, Micu2, Micu3, Mid1ip1, Mid2, Mideas, Midn, Mief1, Mier2, Mier3, Mif4gd, Miip, Mindy2, Mindy3, Minpp1, Mios, Mipep, Mis12, Mkln1, Mknk1,
Mlec, Mlf2, Mlh3, Mllt1, Mllt10, Mllt3, Mllt6, Mlxip, Mlxipl, Mmachc, Mmd, Mmgt1, Mmp11, Mmp14, Mmp24, Mms19, Mms22l, Mmut, Mnat1, Mnt, Mob1a, Mob1b, Mob2, Mob3a, Mob3b,
Mob3c, Mob4, Mocos, Mocs3, Mogs, Mon2, Morc3, Morf4l2, Mosmo, Mospd2, Mospd3, Mpdz, Mphosph10, Mphosph8, Mphosph9, Mplkip, Mpp7, Mppe1, Mprip, Mpst, Mpv17, Mpv17l, Mpzl1, Mpzl2, Mpzl3,
Mrc1, Mrpl1, Mrpl11, Mrpl13, Mrpl17, Mrpl21, Mrpl35, Mrpl44, Mrps11, Mrps14, Mrps17, Mrps18b, Mrps24, Mrps31, Mrps35, Mrps5, Mrps9, Mrs2, Mrtfa, Mrtfb, Ms4a4b, Ms4a4c, Msantd2, Msantd4, Msh2,
Msh3, Msi2, Msl1, Msl2, Msmo1, Msn, Msrb1, Msrb3, mt-Cytb, mt-Nd1, mt-Nd5, Mt1, Mt2, Mta1, Mta2, Mta3, Mtarc2, Mtbp, Mtch2, Mtcl1, Mtcl2, Mtcl3, Mtdh, Mterf3, Mtf1,
Mtf2, Mtfmt, Mtfr1, Mtfr1l, Mthfd1, Mthfd1l, Mtif3, Mtln, Mtm1, Mtmr1, Mtmr10, Mtmr12, Mtmr14, Mtmr3, Mtmr4, Mtmr6, Mtmr9, Mtor, Mtpap, Mtpn, Mtrex, Mtrr, Mtss1, Mtss2, Mttp,
Mtus1, Mtx1, Mtx2, Mug1, Mul1, Mup3, Musk, Mxd1, Mxd4, Mxi1, Mxra8, Myadm, Myb, Mybbp1a, Mybl1, Mybph, Myc, Mycbp, Mycbp2, Mycl, Mycn, Myd88, Myef2, Myf5, Myg1,
Myh1, Myh10, Myh3, Myh7, Myh8, Myh9, Myl12a, Myl4, Mylk, Mylk2, Mynn, Myo10, Myo18a, Myo19, Myo1g, Myo5a, Myo5b, Myo6, Myo9a, Myo9b, Myod1, Myof, Myog, Myom1, Myom2,
Myom3, Myorg, Myrf, Mysm1, Myt1l, Mzt1, N4bp1, N4bp2, N4bp2l1, N4bp2l2, Naa15, Naa16, Naa25, Naa30, Naa35, Naa38, Naa40, Naa50, Naaladl2, Nab1, Nab2, Nabp1, Naca, Nacc1, Nacc2,
Nadk, Nae1, Naf1, Nags, Naif1, Nampt, Nanos1, Nap1l1, Nap1l3, Nap1l4, Napa, Napb, Narf, Nars1, Nars2, Nasp, Nat8, Nat8f1, Natd1, Nav1, Nav2, Nav3, Naxd, Nbas, Nbea,
Nbeal1, Nbl1, Nbn, Nbr1, Ncald, Ncam1, Ncapd2, Ncapd3, Ncapg, Ncapg2, Ncaph, Ncaph2, Ncbp1, Ncbp2, Ncbp2as2, Ncbp3, Ncdn, Nceh1, Ncf4, Nck1, Nckap1, Nckap1l, Ncoa1, Ncoa2, Ncoa3,
Ncoa5, Ncoa6, Ncoa7, Ncor1, Ncor2, Ncs1, Ncstn, Nde1, Ndel1, Ndfip1, Ndfip2, Ndor1, Ndrg1, Ndrg2, Ndrg3, Ndrg4, Ndst1, Ndst2, Ndufa6, Ndufa8, Ndufb3, Ndufb4, Ndufb6, Ndufb7, Ndufc1,
Ndufc2, Ndufs1, Ndufs6, Ndufv1, Ndufv2, Neb, Necap1, Nectin2, Nectin3, Nedd4, Nedd4l, Nedd8, Nedd9, Nek1, Nek6, Nek7, Nek9, Nelfa, Nemp1, Nemp2, Neo1, Net1, Neto1, Neto2, Neurl4,
Nf1, Nfat5, Nfatc1, Nfatc2, Nfatc2ip, Nfatc3, Nfe2l1, Nfe2l2, Nfia, Nfib, Nfic, Nfix, Nfkb1, Nfkb2, Nfkbia, Nfkbie, Nfs1, Nfu1, Nfx1, Nfxl1, Nfya, Nfyb, Ngf, Nherf1, Nhlrc3,
Nhs, Nhsl1, Nhsl3, Niban2, Nid1, Nid2, Nin, Nipa2, Nipal1, Nipal3, Nipbl, Nipsnap1, Nipsnap3b, Nisch, Nit1, Nit2, Nkain4, Nkap, Nkapd1, Nkiras1, Nkiras2, Nkrf, Nktr, Nlk, Nln,
Nlrc5, Nmd3, Nme4, Nme7, Nmral1, Nmrk2, Nmt1, Nmt2, Nnt, Noa1, Noazfp, Nob1, Noc2l, Noc4l, Noct, Nol10, Nol11, Nol4l, Nol7, Nol8, Nol9, Nono, Nop58, Nopchap1, Nosip,
Notch1, Notch2, Nox4, Npas2, Npat, Npc1, Npdc1, Npepl1, Npepps, Nploc4, Npm1, Npnt, Npr2, Nprl3, Nptn, Nptx1, Nqo2, Nr0b2, Nr1d1, Nr1d2, Nr2c2, Nr2c2ap, Nr2f2, Nr2f6, Nr3c1,
Nr4a1, Nr4a2, Nr4a3, Nr5a2, Nr6a1, Nrarp, Nras, Nrbp1, Nrcam, Nrdc, Nrep, Nrf1, Nrip1, Nrn1, Nrp2, Nrros, Nrsn1, Nsd1, Nsd2, Nsd3, Nsdhl, Nsf, Nsg1, Nsg2, Nsl1,
Nsmaf, Nsmce1, Nsmce4a, Nsmf, Nsrp1, Nsun2, Nsun3, Nsun4, Nt5c2, Nt5c3, Nt5dc1, Nt5dc2, Nt5dc3, Nt5e, Ntan1, Ntaq1, Ntm, Ntn1, Ntn4, Ntrk2, Nuak1, Nub1, Nucks1, Nudcd1, Nudcd2,
Nudt16l1, Nudt19, Nudt3, Nudt4, Nudt7, Nuf2, Nufip2, Numa1, Numb, Numbl, Nup107, Nup133, Nup153, Nup155, Nup160, Nup188, Nup205, Nup210, Nup214, Nup35, Nup37, Nup42, Nup50, Nup58, Nup62,
Nup85, Nup88, Nup98, Nus1, Nusap1, Nvl, Nxf1, Nxn, Nxpe2, Nxpe3, Nxt2, Nynrin, Oaf, Oat, Obi1, Obscn, Ociad1, Ocrl, Odf2, Odr4, Oga, Ogdh, Ogfod1, Ogfr, Ogfrl1,
Ogn, Ogt, Oit3, Ola1, Olfm1, Olfml2b, Onecut1, Onecut2, Oplah, Orai1, Orai3, Orc2, Orc3, Orc4, Orc5, Orm1, Orm2, Ormdl1, Ormdl2, Ormdl3, Os9, Osbpl11, Osbpl1a, Osbpl3, Osbpl5,
Osbpl8, Osbpl9, Osgin2, Osmr, Ostm1, Otc, Otud1, Otud7b, Otulinl, Oxa1l, Oxct1, Oxr1, Oxsr1, P2rx4, P2ry1, P2ry10, P2ry10b, P4ha1, P4ha2, P4hb, Pabir1, Pabir2, Pabpc1, Pabpc1l, Pacc1,
Pacs2, Pacsin2, Pacsin3, Paf1, Pafah1b1, Pafah1b2, Pah, Paics, Paip1, Paip2, Pak1ip1, Pak2, Pak3, Pak5, Pak6, Pakap, Palb2, Pald1, Pals1, Pals2, Pam, Pan3, Pank1, Pank3, Panx1,
Papola, Papolg, Papss2, Paqr9, Pard3, Parg, Park7, Parp11, Parp14, Parp3, Parp4, Parp6, Parp9, Parpbp, Pars2, Parva, Parvb, Pask, Patj, Patz1, Pax5, Pax7, Paxip1, Pbk, Pbld1,
Pbrm1, Pbx1, Pbx3, Pbxip1, Pcbp1, Pcbp2, Pcbp4, Pcca, Pcdh10, Pcdh12, Pcdh18, Pcdh19, Pcdh7, Pcdhb16, Pcdhb21, Pcdhga12, Pcf11, Pcgf3, Pcgf5, Pck1, Pck2, Pclaf, Pcm1, Pcmt1, Pcmtd1,
Pcmtd2, Pcna, Pcnx1, Pcnx3, Pcnx4, Pcolce, Pcolce2, Pcsk2, Pcsk5, Pcsk6, Pcx, Pcyox1, Pdap1, Pdcd10, Pdcd11, Pdcd4, Pdcd6, Pdcd6ip, Pdcd7, Pdcl, Pde12, Pde1a, Pde2a, Pde3b, Pde4b,
Pde4d, Pde4dip, Pde5a, Pde6d, Pde7a, Pdgfa, Pdgfb, Pdgfc, Pdgfra, Pdgfrb, Pdgfrl, Pdha1, Pdhb, Pdia4, Pdik1l, Pdk1, Pdk3, Pdlim2, Pdlim3, Pdlim5, Pdlim7, Pdp1, Pdp2, Pdpk1, Pdrg1,
Pds5a, Pds5b, Pdxdc1, Pdxp, Pdzd8, Pdzrn3, Pea15a, Peak1, Pear1, Pecr, Pef1, Peg10, Peg3, Peli1, Peli2, Pelp1, Pemt, Penk, Pepd, Per1, Per3, Pex10, Pex11a, Pex11b, Pex13,
Pex19, Pex2, Pex6, Pex7, Pfdn4, Pfkfb1, Pfkfb2, Pfkfb3, Pfkfb4, Pfkl, Pfkm, Pfn2, Pgam2, Pgap1, Pgap2, Pgd, Pgk1, Pgm1, Pgm2, Pgm2l1, Pgrmc1, Pgrmc2, Pgs1, Phactr1, Phactr2,
Phactr4, Phax, Phc2, Phc3, Phf10, Phf11b, Phf11c, Phf12, Phf13, Phf14, Phf2, Phf20, Phf20l1, Phf21a, Phf3, Phf5a, Phf6, Phip, Phka2, Phkb, Phlda3, Phlpp1, Phlpp2, Phospho2, Phrf1,
Phtf2, Pi15, Pi4k2a, Pi4k2b, Pi4ka, Pi4kb, Pias1, Pias2, Pias3, Pias4, Picalm, Pid1, Pierce2, Piezo1, Piga, Pigb, Pigc, Pigf, Pigk, Pigm, Pign, Pigq, Pigr, Pigt, Pigu,
Pigw, Pigx, Pik3c2a, Pik3c3, Pik3ca, Pik3cb, Pik3cd, Pik3ip1, Pik3r1, Pik3r3, Pikfyve, Pim1, Pim3, Pink1, Pip4k2a, Pip4k2b, Pip4p1, Pip4p2, Pip5k1a, Pip5k1c, Pisd, Pitpnc1, Pitpnm2, Pja2, Pkd1,
Pkd2, Pkdcc, Pkia, Pkig, Pklr, Pkm, Pkn1, Pkn2, Pkp2, Pkp4, Pla2g4a, Plaa, Plaat3, Plag1, Plagl2, Plat, Platr25, Plau, Plcb1, Plcb4, Plcd1, Plce1, Plcg1, Plcl1, Plcl2,
Plcxd1, Plcxd2, Pld3, Plec, Plekha1, Plekha2, Plekha3, Plekha7, Plekha8, Plekhb2, Plekhf2, Plekhg3, Plekhg5, Plekhh1, Plekhm3, Plg, Plin2, Plin3, Plk1, Plk2, Plk3, Plod2, Plp1, Plpbp, Plpp2,
Plpp3, Plpp5, Plppr2, Plrg1, Pls3, Plscr3, Plxdc2, Plxna1, Plxna2, Plxnb2, Plxnc1, Plxnd1, Pmaip1, Pmepa1, Pml, Pmp22, Pmpca, Pmpcb, Pms2, Pnisr, Pnkd, Pnma8b, Pnn, Pno1, Pnpla6,
Pnpla7, Pnpla8, Pnpo, Pnrc2, Pofut1, Pofut2, Poglut2, Poglut3, Pogz, Pold3, Poldip3, Pole, Pole2, Pole4, Polg, Polh, Polk, Polq, Polr1a, Polr1b, Polr1c, Polr2a, Polr2b, Polr2d, Polr2m,
Polr3a, Polr3c, Polr3d, Polr3e, Polr3f, Polr3g, Pom121, Pomp, Pomt1, Pon1, Pon2, Pon3, Pop4, Popdc1, Popdc3, Por, Postn, Pot1a, Pou2f2, Ppa1, Ppa2, Ppara, Pparg, Ppfibp1, Pphln1,
Ppig, Ppil4, Ppip5k2, Ppm1a, Ppm1b, Ppm1d, Ppm1f, Ppm1g, Ppm1h, Ppm1k, Ppm1l, Ppme1, Ppp1ca, Ppp1cb, Ppp1r12a, Ppp1r14c, Ppp1r15b, Ppp1r16b, Ppp1r18, Ppp1r2, Ppp1r3b, Ppp1r9b, Ppp2ca, Ppp2cb, Ppp2r1a,
Ppp2r1b, Ppp2r2a, Ppp2r2d, Ppp2r3a, Ppp2r3c, Ppp2r5a, Ppp2r5c, Ppp2r5d, Ppp2r5e, Ppp3ca, Ppp3cb, Ppp3cc, Ppp3r1, Ppp4r2, Ppp4r3a, Ppp4r3b, Ppp6c, Ppp6r1, Ppp6r3, Pprc1, Ppt2, Pptc7, Ppwd1, Prdm1, Prdm15,
Prdm16, Prdx6, Preb, Prelid3b, Prelp, Prep, Prepl, Prex1, Prg4, Prim1, Primpol, Prkaa1, Prkaa2, Prkab2, Prkaca, Prkacb, Prkag1, Prkar1a, Prkar2a, Prkca, Prkcb, Prkcd, Prkce, Prkch, Prkci,
Prkcq, Prkcsh, Prkd3, Prkdc, Prkg2, Prkra, Prkx, Prlr, Prmt1, Prmt2ip, Prmt5, Prmt7, Prmt8, Proc, Prodh2, Prorp, Prorsd1, Pros1, Proser1, Prox1, Prpf18, Prpf3, Prpf39, Prpf4, Prpf40a,
Prpf4b, Prpf6, Prpf8, Prps1, Prps1l3, Prps2, Prr11, Prr12, Prr14l, Prrc1, Prrc2a, Prrc2b, Prrc2c, Prrg1, Prtg, Prune2, Psap, Psat1, Psd3, Psd4, Psen1, Psip1, Pskh1, Psma1, Psma2,
Psma6, Psmb2, Psmb7, Psmb9, Psmc1, Psmc2, Psmc5, Psmc6, Psmd1, Psmd11, Psmd12, Psmd13, Psmd14, Psmd2, Psmd3, Psmd4, Psmd5, Psmd6, Psmd7, Psme3, Psme4, Psph, Ptar1, Ptbp1, Ptbp2,
Ptbp3, Ptcd2, Ptcd3, Ptch1, Ptdss1, Ptdss2, Pter, Ptger4, Ptges3, Ptgfrn, Ptgr3, Ptgs1, Ptgs2, Ptk2, Ptk2b, Ptk7, Ptp4a1, Ptp4a2, Ptpn1, Ptpn11, Ptpn14, Ptpn18, Ptpn2, Ptpn21, Ptpn22,
Ptpn4, Ptpn5, Ptpn6, Ptpn7, Ptpn9, Ptpra, Ptprb, Ptprc, Ptprd, Ptprf, Ptprg, Ptprj, Ptprk, Ptprs, Ptprz1, Puf60, Pum1, Pum2, Pum3, Pura, Purb, Purg, Pus10, Pvr, Pwp2,
Pwwp2a, Pxdn, Pxk, Pxmp4, Pxn, Pxylp1, Pygb, Pygl, Pygm, Pygo2, Pyroxd2, Pzp2, Qars1, Qki, Qng1, Qrich1, Qser1, R3hcc1l, R3hdm1, R3hdm2, Rab10, Rab11a, Rab11b, Rab11fip1, Rab11fip2,
Rab11fip3, Rab12, Rab14, Rab18, Rab1a, Rab1b, Rab21, Rab22a, Rab23, Rab27a, Rab28, Rab2a, Rab2b, Rab33b, Rab34, Rab35, Rab3gap2, Rab3ip, Rab40c, Rab5a, Rab5c, Rab5if, Rab6a, Rab6b, Rab7,
Rab8b, Rabac1, Rabep1, Rabepk, Rabgap1, Rabgap1l, Rabggtb, Rabl6, Rac1, Rac2, Racgap1, Rad17, Rad18, Rad21, Rad23b, Rad50, Rad51, Rad51ap1, Rad51b, Rad51c, Rad52, Rad54l2, Rad9b, Rae1, Raf1,
Rala, Ralbp1, Ralgapa1, Ralgapa2, Ralgapb, Ralgds, Ralgps2, Raly, Ralyl, Ran, Ranbp1, Ranbp10, Ranbp2, Ranbp3, Ranbp6, Ranbp9, Rangap1, Rap1a, Rap1b, Rap1gap2, Rap1gds1, Rap2a, Rap2b, Rap2c, Rapgef1,
Rapgef2, Rapgef4, Raph1, Rapsn, Rara, Rarg, Rasa1, Rasal2, Rasd1, Rasd2, Rasgef1a, Rasgef1b, Rasgrf2, Rasgrp4, Rasl2-9, Rassf1, Rassf2, Rassf3, Rassf5, Raver1, Rb1, Rb1cc1, Rbbp4, Rbbp5, Rbbp6,
Rbbp7, Rbbp9, Rbfox2, Rbl1, Rbl2, Rbm12, Rbm12b2, Rbm14, Rbm15b, Rbm18, Rbm22, Rbm24, Rbm25, Rbm26, Rbm27, Rbm28, Rbm33, Rbm34, Rbm38, Rbm39, Rbm4, Rbm43, Rbm45, Rbm47, Rbm4b,
Rbm5, Rbm6, Rbm7, Rbm8a, Rbm8a2, Rbms1, Rbms2, Rbms3, Rbp4, Rbpj, Rbpms2, Rc3h1, Rc3h2, Rcan1, Rcbtb1, Rcc1, Rcc2, Rce1, Rchy1, Rcl1, Rcn2, Rcor1, Rcor3, Rdh10, Rdh11,
Rdh13, Rdh7, Rdx, Reck, Reep1, Reep3, Reep4, Reep5, Reep6, Rel, Relb, Relch, Rell1, Reln, Reps1, Rere, Resf1, Rest, Retreg1, Retreg3, Retsat, Rev1, Rev3l, Rex1bd, Rexo1,
Rexo2, Rfc1, Rfc2, Rfc4, Rffl, Rfk, Rftn1, Rfx3, Rfx4, Rfx7, Rfxap, Rgl2, Rgma, Rgmb, Rgn, Rgp1, Rgs1, Rgs19, Rgs3, Rgs5, Rgs7bp, Rgs8, Rhbdd1, Rhbdf2, Rhno1,
Rhob, Rhobtb1, Rhobtb2, Rhoc, Rhod, Rhog, Rhoq, Rhot1, Rhot2, Rhou, Ric1, Ric8b, Rif1, Rilpl2, Rimoc1, Rin1, Rin2, Rin3, Rint1, Riok1, Riok2, Riok3, Ripk2, Ripor1, Ripor2,
Rit1, Rit2, Rlf, Rlim, Rmdn1, Rmdn2, Rmnd5a, Rmp64, Rnase4, Rnaseh2b, Rnasel, Rnd3, Rnf10, Rnf103, Rnf11, Rnf111, Rnf114, Rnf126, Rnf128, Rnf13, Rnf130, Rnf138, Rnf139, Rnf14, Rnf145,
Rnf146, Rnf149, Rnf150, Rnf152, Rnf167, Rnf169, Rnf181, Rnf19a, Rnf2, Rnf20, Rnf213, Rnf214, Rnf216, Rnf217, Rnf220, Rnf24, Rnf31, Rnf34, Rnf38, Rnf4, Rnf41, Rnf44, Rnf6, Rnf8, Rnft1,
Rnmt, Rnpep, Rnpepl1, Ro60, Rock1, Rock2, Rogdi, Rora, Rp2, Rpa1, Rpa2, Rpain, Rpf1, Rpf2, Rpgrip1l, Rpl3, Rpl7, Rpn2, Rpp14, Rpp30, Rpp38, Rpp40, Rprd1a, Rprd2, Rps18-ps6,
Rps20, Rps21, Rps27l, Rps5, Rps6ka1, Rps6ka2, Rps6ka3, Rps6ka5, Rps6kb1, Rps6kc1, Rps9, Rptor, Rpusd2, Rpusd4, Rraga, Rragc, Rras, Rrbp1, Rreb1, Rrm2, Rrn3, Rrp1, Rrp12, Rrp1b, Rrp7a,
Rsbn1, Rsbn1l, Rsf1, Rsl1d1, Rspry1, Rsrc2, Rsrp1, Rsu1, Rtca, Rtel1, Rtf1, Rtkn, Rtn1, Rtn3, Rtn4, Rtn4r, Rtn4rl1, Rtp3, Rtp4, Rttn, Rubcn, Rubcnl, Rufy1, Rufy2, Rufy3,
Rundc3b, Runx1, Runx2, Runx3, Ruvbl1, Ruvbl2, Rwdd1, Rwdd2a, Rwdd4a, Rxra, Rxrb, Ryk, Ryr1, Ryr2, S100a10, S100a13, S100a4, S100pbp, S1pr1, S2bpcox16, Sack1d, Sack1g, Sacm1l, Sacs, Sae1,
Safb, Safb2, Sall1, Sall2, Samd1, Samd4, Samd4b, Samd8, Samd9l, Samhd1, Samsn1, Samtor, Sanbr, Sap30, Sap30bp, Sar1a, Sar1b, Saraf, Sardh, Sars1, Sart1, Sart3, Sash1, Satb1, Sav1,
Sbf1, Sbf2, Sbno1, Sbno2, Sc5d, Scaf11, Scaf4, Scaf8, Scai, Scamp1, Scara3, Scarb1, Scarb2, Sccpdh, Scd1, Scfd1, Scfd2, Scly, Scml4, Scn1a, Scn2a, Scn4a, Scn5a, Scoc, Scp2,
Scrib, Scrn3, Scx, Scyl2, Scyl3, Sdad1, Sdc1, Sdc2, Sdc4, Sdcbp, Sde2, Sdha, Sdhaf2, Sdhaf4, Sdhb, Sdhc, Sdr39u1, Sec11a, Sec11c, Sec13, Sec14l1, Sec14l4, Sec16a, Sec16b, Sec22a,
Sec22b, Sec23a, Sec23b, Sec23ip, Sec24a, Sec24b, Sec24c, Sec24d, Sec31a, Sec61a1, Sec61a2, Sec61b, Sec62, Sec63, Secisbp2l, Seh1l, Sel1l, Selenbp1, Selenbp2, Selenof, Selenoi, Selenok, Selenoo, Selenop, Selenos,
Selenot, Sema3a, Sema3d, Sema4a, Sema4c, Sema4d, Sema6a, Sema6d, Sema7a, Senp1, Senp2, Senp5, Senp7, Sephs2, Septin11, Septin2, Septin3, Septin5, Septin6, Septin7, Septin8, Septin9, Serbp1, Serf1, Serinc1,
Serinc2, Serinc3, Serinc5, Serp1, Serpina10, Serpina1b, Serpina1c, Serpina3k, Serpina6, Serpinb1a, Serpinb6a, Serpinb6b, Serpinb9, Serpinc1, Serpind1, Serpine1, Serpine2, Serpinf2, Serpinh1, Sertad2, Sertad3, Sertad4, Sesn1, Sesn2, Sesn3,
Sestd1, Setbp1, Setd1a, Setd1b, Setd2, Setd3, Setd5, Setd7, Setx, Sf3a1, Sf3a3, Sf3b1, Sf3b3, Sf3b6, Sfi1, Sfmbt2, Sfpq, Sfrp2, Sft2d3, Sfxn1, Sfxn3, Sgca, Sgcb, Sgcg, Sgk1,
Sgk3, Sgms1, Sgo1, Sgo2a, Sgpl1, Sgpp1, Sgsm3, Sgta, Sh2d1a, Sh2d3c, Sh3bgr, Sh3bgrl, Sh3bgrl2, Sh3bp2, Sh3d19, Sh3gl1, Sh3glb1, Sh3kbp1, Sh3pxd2a, Sh3pxd2b, Sh3rf1, Shank1, Shb, Shcbp1, Shmt2,
Shoc2, Shprh, Shq1, Shroom2, Shtn1, Siah1a, Siah1b, Siah2, Sidt2, Sigirr, Sigmar1, Sik1, Sik2, Sik3, Sike1, Sil1, Sim2, Simc1, Sin3a, Sin3b, Sipa1, Sipa1l1, Sipa1l2, Siral2, Sirpa,
Sirt1, Sirt4, Sirt7, Six4, Six5, Ska2, Ska3, Skap1, Skap2, Skic3, Skic8, Skida1, Skp1, Skp2, Sla, Slain1, Slain2, Slamf1, Slamf6, Slamf7, Slbp, Slc10a5, Slc10a7, Slc11a2, Slc12a2,
Slc12a4, Slc12a5, Slc12a6, Slc12a7, Slc15a4, Slc16a1, Slc16a10, Slc16a12, Slc16a3, Slc16a5, Slc16a6, Slc16a7, Slc17a2, Slc17a5, Slc17a6, Slc17a7, Slc17a9, Slc19a2, Slc1a2, Slc1a3, Slc1a5, Slc20a1, Slc20a2, Slc22a1, Slc22a23,
Slc22a5, Slc23a1, Slc23a2, Slc24a3, Slc25a1, Slc25a12, Slc25a13, Slc25a16, Slc25a17, Slc25a20, Slc25a22, Slc25a23, Slc25a24, Slc25a25, Slc25a3, Slc25a32, Slc25a33, Slc25a36, Slc25a37, Slc25a39, Slc25a42, Slc25a44, Slc25a5, Slc25a51, Slc26a1,
Slc26a2, Slc27a2, Slc27a5, Slc29a1, Slc29a2, Slc29a3, Slc2a1, Slc2a3, Slc30a1, Slc30a4, Slc30a5, Slc30a7, Slc30a9, Slc31a1, Slc31a2, Slc33a1, Slc35a1, Slc35a2, Slc35a3, Slc35a4, Slc35a5, Slc35b1, Slc35b2, Slc35b3, Slc35b4,
Slc35d2, Slc35e2, Slc35f2, Slc35f5, Slc35f6, Slc36a1, Slc37a1, Slc37a3, Slc37a4, Slc38a1, Slc38a3, Slc38a4, Slc38a9, Slc39a10, Slc39a11, Slc39a14, Slc39a6, Slc39a9, Slc3a1, Slc3a2, Slc40a1, Slc41a1, Slc41a2, Slc43a2, Slc43a3
